Set: pericardium development
Species: Homo sapiens
Database: Harmonizome dataset GO Biological Process Annotations 2023
Description: The process whose specific outcome is the progression of the pericardium over time, from its formation to the mature structure. The pericardium is a double-walled sac that contains the heart and the roots of the aorta, vena cava and the pulmonary artery. (Gene Ontology, GO_0060039)
Link: http://amigo.geneontology.org/amigo/term/GO_0060039
Set type: biological process
Association: gene-biological process associations from curated gene annotations
Measurement: association by literature curation

Genes (8):
BMP2, BMP5, BMP7, DLL4, NKX2-6, NOTCH1, TBX20, TBX5
